Orchitis
Homo sapiens, Enrichr library DisGeNET

Set type: genes associated with a disease
Resource: https://www.disgenet.org

Genes (23):
- ADM2 (adrenomedullin 2)
- C4A (complement C4A (Chido/Rodgers blood group))
- CCL2 (C-C motif chemokine ligand 2)
- CCL5 (C-C motif chemokine ligand 5)
- CCR1 (C-C motif chemokine receptor 1)
- CCR5 (C-C motif chemokine receptor 5)
- CD86 (CD86 molecule)
- ERAP1 (endoplasmic reticulum aminopeptidase 1)
- FAS (Fas cell surface death receptor)
- HLA-B (major histocompatibility complex, class I, B)
- IL10 (interleukin 10)
- IL12A (interleukin 12A)
- IL12A-AS1 (IL12A antisense RNA 1)
- IL23R (interleukin 23 receptor)
- IL6R (interleukin 6 receptor)
- KLRC4 (killer cell lectin like receptor C4)
- MEFV (MEFV innate immunity regulator, pyrin)
- PECAM1 (platelet and endothelial cell adhesion molecule 1)
- SSRP1 (structure specific recognition protein 1)
- STAT4 (signal transducer and activator of transcription 4)
- TLR4 (toll like receptor 4)
- TNFRSF1A (TNF receptor superfamily member 1A)
- UBAC2 (UBA domain containing 2)
